Organism: Aspergillus nidulans FGSC A4
Source: Gene Ontology annotations
Aspect: biological process
Evidence codes: IBA biological aspect of ancestor

Genes annotated directly (1):
- ANIA_01418 (putative glucosamine-6-phosphate deaminase): involved in, IBA

GO term: D-glucosamine catabolic process
The chemical reactions and pathways resulting in the breakdown of glucosamine (2-amino-2-deoxyglucopyranose), an aminodeoxysugar that occurs in combined form in chitin.
Identifier: GO:0006043
Synonyms: chitosamine catabolic process; chitosamine catabolism; glucosamine breakdown; glucosamine catabolic process; glucosamine catabolism; glucosamine degradation
Parent terms: is a D-glucosamine metabolic process; is a glucosamine-containing compound catabolic process
